Organism: Drosophila melanogaster
Source: FlyEnrichr library GO Biological Process GeneRIF Predicted zscore
Set type: genes predicted for the term from their co-expression with genes already linked to it

Genes (18):
- BubR1 (Bub1-related kinase)
- cmet (CENP-meta)
- Cul4 (Cullin 4)
- emb (embargoed)
- Ge-1 (Ge-1)
- Iswi (Imitation SWI)
- Klp61F (Kinesin-like protein at 61F)
- Map205 (Microtubule-associated protein 205)
- mei-41 (meiotic 41)
- Nup154 (Nucleoporin 154kD)
- Nup214 (Nucleoporin 214kD)
- pav (pavarotti)
- pds5 (precocious dissociation of sisters 5)
- rod (rough deal)
- SMC1 (Structural maintenance of chromosomes 1)
- Spc105R (Spc105-related)
- Sym (Symplekin)
- Vang (Van Gogh)

Gene list: positive regulation of organ growth (GO:0046622)
